Prostatic Hyperplasia
Homo sapiens, DisGeNET, curated associations

UMLS: C2937421
Class: Disease or Syndrome

Associated genes (4):
- KLK3 (kallikrein related peptidase 3): score 0.37; CTD; 1 papers
- SRD5A2 (steroid 5 alpha-reductase 2): score 0.33; CTD; 1 papers
- FGF7 (fibroblast growth factor 7): score 0.32; CTD; 1 papers
- PRL (prolactin): score 0.31; CTD; 1 papers
